# aplastic anemia

Organism: Caenorhabditis elegans
Source: Alliance of Genome Resources disease annotations
Evidence codes: IEA electronic annotation

A normocytic anemia that is characterized by a deficiency of red blood cells, white blood cells and platelets produced by bone marrow.

Associated genes (14):
- gap-1 (C2 domain-containing protein;GTPase Activating Protein family;Ras GTPase-activating protein gap-1): implicated via orthology, IEA based on Rasa3 (Mmu)
- ver-3 (Tyrosine-protein kinase receptor ver-3): implicated via orthology, IEA based on Kit (Rno)
- pag-3 (Zinc finger protein GFI1 homolog pag-3): marker via orthology, IEA based on GFI1B (Hsa)
- gst-23 (Glutathione S-transferase): implicated via orthology, IEA based on GSTM1 (Hsa)
- sbds-1 (Ribosome maturation protein SBDS): implicated via orthology, IEA based on SBDS (Hsa)
- apc-2 (Anaphase-promoting complex subunit 2): marker via orthology, IEA based on ANAPC2 (Hsa)
- ver-1 (Protein ver-1): implicated via orthology, IEA based on Kit (Rno)
- dkc-1 (Putative H/ACA ribonucleoprotein complex subunit 4): implicated via orthology, IEA based on DKC1 (Hsa)
- W01A11.1 (Epoxide hydrolase;Microsomal epoxide hydrolase): implicated via orthology, IEA based on EPHX1 (Hsa)
- gst-10 (Glutathione S-transferase P 10;glutathione transferase): implicated via orthology, IEA based on GSTM1 (Hsa)
- C45B11.6 (Epoxide hydrolase): implicated via orthology, IEA based on EPHX1 (Hsa)
- ver-4 (Tyrosine-protein kinase receptor ver-4): implicated via orthology, IEA based on Kit (Rno)
- elt-1 (GATA-type domain-containing protein;Transcription factor elt-1): marker via orthology, IEA based on GATA2 (Hsa)
- trt-1 (Telomerase reverse transcriptase): marker via orthology, IEA based on TERT (Hsa)

Further genes annotated to more specific terms (43):
hsp-6, rpl-8, rps-7, tsr-2, dog-1, abtm-1, rps-10, fan-1, rps-27, T26G10.3, rpsa-1, rps-24, rpl-5, rpl-35A, rad-51, rps-17, yars-2, rpl-35, hpo-31, rpl-11.1, fcd-2, pus-1, rpl-26, C09D4.1, rpl-18,
rps-26, rps-19, fnci-1, brc-1, drh-3, dnj-15, rps-15A, glrx-5, lars-2, rps-20, crt-1, rps-29, rpl-27, rps-28, rpl-11.2, xpf-1, rpl-15, drh-1

Identifier: DOID:12449
Synonyms: aplastic anemias; hypoplastic anemia; hypoplastic anemias
Parent terms: is a normocytic anemia; is a Bone Marrow Failure Disorders
Child terms with annotated genes: congenital hypoplastic anemia (36); sideroblastic anemia (9)
